Organism: Mus musculus
Source: Gene Ontology annotations
Aspect: molecular function
Evidence codes: IEA electronic annotation; ISO sequence orthology; ISS sequence or structural similarity

Genes annotated directly (1):
- Cdadc1: enables, IEA; ISS; ISO

GO term: dCTP deaminase activity
Catalysis of the reaction: dCTP + H2O + H+ = dUTP + NH4+.
Identifier: GO:0008829
Parent terms: is a hydrolase activity, acting on carbon-nitrogen (but not peptide) bonds, in cyclic amidines; is a deaminase activity
